Organism: Homo sapiens
Source: miEAA, miRWalk GO mature

microRNAs (55):
- hsa-let-7a-5p
- hsa-let-7b-5p
- hsa-let-7e-5p
- hsa-miR-100-5p
- hsa-miR-103a-3p
- hsa-miR-106a-5p
- hsa-miR-1229-3p
- hsa-miR-1236-3p
- hsa-miR-124-3p
- hsa-miR-125a-5p
- hsa-miR-125b-5p
- hsa-miR-128-3p
- hsa-miR-129-5p
- hsa-miR-1296-5p
- hsa-miR-149-5p
- hsa-miR-155-5p
- hsa-miR-16-5p
- hsa-miR-17-3p
- hsa-miR-181b-5p
- hsa-miR-186-5p
- hsa-miR-18a-5p
- hsa-miR-191-5p
- hsa-miR-193b-3p
- hsa-miR-195-5p
- hsa-miR-21-5p
- hsa-miR-210-3p
- hsa-miR-221-3p
- hsa-miR-222-3p
- hsa-miR-24-3p
- hsa-miR-25-3p
- hsa-miR-30a-5p
- hsa-miR-30e-3p
- hsa-miR-320a-3p
- hsa-miR-324-3p
- hsa-miR-326
- hsa-miR-331-3p
- hsa-miR-335-5p
- hsa-miR-342-3p
- hsa-miR-34a-5p
- hsa-miR-365a-3p
- hsa-miR-375-3p
- hsa-miR-378a-3p
- hsa-miR-423-5p
- hsa-miR-455-3p
- hsa-miR-484
- hsa-miR-598-3p
- hsa-miR-615-3p
- hsa-miR-7-5p
- hsa-miR-744-5p
- hsa-miR-766-3p
- hsa-miR-877-3p
- hsa-miR-92a-3p
- hsa-miR-92b-3p
- hsa-miR-93-5p
- hsa-miR-98-5p

microRNA set: GO0008139 nuclear localization sequence binding
